Organism: Homo sapiens
Source: Harmonizome dataset COMPARTMENTS Text-mining Protein Localization Evidence Scores
Set type: cellular component
Association: protein-cellular component associations from automated text-mining of biomedical literature
Measurement: association by text-mining

Genes (1586):
CTRL, ESR1, PRKN, PSMD4, TP53, HLA-B, PSMB10, NFKBIA, HSP90AA1, AKT1, UBE2H, CREM, MDM2, TNF, ABCB1, CASP3, PSMB5, HSPA4, PSME3, INS, UBE2S, TNFSF10, PSMD14, FBXO32, JUN,
SKP2, CCND1, POMP, UBE2K, TGFB1, MTOR, AR, HIF1A, CUL1, IL1B, GRM5, CDKN1A, ADRM1, SKP1, DNAH8, ADAMTS2, VCP, USP14, CDKN1B, PSMB8, TPP2, PSME1, IGF1, ESR2, PGR,
UBE3A, CASP8, IL6, CD4, ODC1, PSMC5, PSME4, BAX, TNFSF13B, CREB1, PSMD9, BCL2L11, UBA52, UBE2D2, CDK2, CHRNA4, NR3C1, UBB, XIAP, PSME2, UBA1, HDAC9, SLC5A7, NOS3, COPS5,
PSMD10, CDK4, LEP, NOTCH1, BCL2L1, PPARG, STAT1, UCHL5, PSMA1, ST13, PSMB9, HSF1, NPLOC4, PTGS2, CAST, PSMC1, PSMC3, FOS, EGFR, UBD, PSMB1, GRM4, HDAC6, STAT3, PSMD3,
BIRC5, SYVN1, UBC, MBTPS1, CDC34, RELA, CANX, NEDD4, RAD23A, RPS27A, PSMA6, GSK3B, BDNF, ZNF346, SIAH1, ATXN3, ERBB2, PARP1, PSMA4, VHL, SOD2, VEGFA, GRM2, PSMA5, DCD,
TAC1, CSN1S1, PAAF1, HTT, MAPK8, CFTR, POMC, DNAJB1, PSMC4, UBE2G2, AHR, BIRC2, NFKBIB, PTEN, IKBKG, CALM2, CALM3, CALM1, CUL3, SQSTM1, PSMB6, CBL, IRS1, PSMA3, FBXW7,
SMURF2, HSPA8, S1PR1, PSMB4, TLR4, GABBR1, PTH, PSMA7, LAP3, UBE2N, REL, RNF31, TNFRSF13C, PSMD11, HSPBP1, SRC, JAK2, CRH, USP7, HMOX1, CCNB1, IKBKB, CD40, CUL5, HRAS,
XBP1, PSMD1, HLA-A, ATF4, TNFRSF1A, HLA-C, DDI1, GHRL, UBE2L3, DERL1, PSMD7, RAD23B, SMAD2, KEAP1, IREB2, TRAF6, SIRT1, SIAH2, CAPN2, UBE2C, UBE2D4, NPR1, ICAM1, UBE2A, CASP9,
NEDD4L, REN, EDN1, DDIT3, IDE, PEBP1, POLM, ANXA5, CDC37, CTSB, ELOC, BIRC3, CCL2, PSMA2, CYP3A4, PSMB11, ATM, GNRH1, UBE2E3, CITED2, GUCY2C, PSMC2, IFNA1, PRNP, MMP9,
MYC, UBE2E1, NUB1, CXCL8, CYP2E1, SMURF1, CALR, GRM7, YIPF1, IL2, GSTA2, KNG1, USH2A, INSR, NPS, UCHL3, CD40LG, CNR1, OAZ1, BAG3, RALA, PSMB3, GSTA4, UBR1, SMAD3,
CASR, NFE2L2, CDKN2A, UBR2, GSTA3, NGF, PSMC6, ACHE, SNCAIP, CHEK1, EIF4EBP1, GSTA1, GAL, CISH, FOXO1, TAPBP, PSMB7, NPY, IRF3, TNFRSF13B, ADM, TYMS, SOCS3, GCG, UBQLN1,
CLPP, ABCG2, ZHX2, ACE, ISG15, CCK, CYP2D7, PRL, RCHY1, RBX1, RUNX2, CYP1A1, STAT2, PCNA, CTSS, PSMD2, VDR, CYP2D6, CSF2, CDC25A, APOBEC3G, PTPA, IGFBP3, CDK1, BRCA1,
UBE2T, RB1, TOP1, TLR2, CAT, ELOB, EIF2S1, VIP, THRB, CDH1, UBE2I, UBE2E2, ALB, MAPT, FOXP3, VCAM1, DIABLO, HSP90B1, MAPK3, HNF4A, CALCA, CARD17P, CUL4A, FGF2, DDB1,
CDC20, SUMO3, LFNG, NOS2, GRM1, BMPER, ALPL, MSTN, DECR1, ALPP, RELB, NPPA, ALPG, TYR, UBQLN2, ADCY2, BECN1, PML, IDO1, SUMO2, THOP1, UBE3C, SST, HUWE1, GJA1,
IL10, FASLG, APOE, RNF4, BAG1, IRF1, COMT, FN1, EIF2AK3, HSPD1, USP5, ABCC1, ATF3, TRH, CUL2, HDAC1, RPS6KB1, KLK3, ATF1, CREBBP, HSF2, PTPN3, USP2, MMP2, IL1A,
APP, PPIG, SLC6A4, OGT, CRBN, STUB1, EGR1, JAK1, FOXO3, RIPK1, TRAF3, ADORA1, TGFB2, CRYAB, MAGEA3, MGAM, CDA, HTR3A, SEC61A1, PINK1, CD86, PSMB2, CFLAR, MME, SEL1L,
MAPK14, LYNX1, ROMO1, BLMH, NTS, PSEN1, CRP, CTSD, ATG5, IGFBP1, ATF6, PTHLH, SULT2A1, AVP, SOCS1, DRD2, TNFRSF10B, LYZ, CDK6, UBE2G1, XPC, RAC3, ELANE, PLK1, RAC1,
FGF1, MDM4, IGF1R, HES7, CLPX, LEPR, CDH3, APOB, MSRA, TAAR1, PLG, IRF4, FST, DKK1, ANK1, NEDD8, TARDBP, CYP2C19, ZFAND2A, ABCC3, TAP1, IRS2, PTTG1, NOB1, NPEPPS,
AK6, MAP3K5, PDCD4, NFE2L1, ADA, RBCK1, XPO1, PSMD6, SIPA1L1, FLT3, MKRN1, IFNB1, BTK, NR1H4, FAF1, AMFR, TNFRSF11B, GPX1, H2AX, TNFSF13, ERAP1, PPARA, MIF, ATXN1, CCND3,
DAXX, BGLAP, IGKV1-17, CD34, NFATC1, CDK5, YME1L1, EIF4E, TH, TRIM5, HTR1A, AANAT, CD80, PTPN11, DBI, YOD1, AXIN1, MYD88, TXN, NR3C2, SFRP1, TLR3, LGALS1, DNMT1, VWF,
MAPK9, BAG6, CCL5, WNT3A, MYOD1, BIK, MITF, CD276, NRAS, BCL2, BMP2, CDC25C, ERN1, CXCL12, BTRC, ERBB3, NCLN, ABCA1, GRM8, KRAS, H3-3B, H3-3A, SOCS2, GRIN2B, SYK,
H3-7, CYP1A2, TRIM11, SP1, PTPN1, NPM1, INSIG1, IL4, CIP2A, GLI1, CASP4, NCSTN, GPX4, TAT, SCARB1, LDLR, SERPINE1, WWP1, USP25, WEE1, TNFRSF1B, PDYN, UBXN1, GPX5, CTSL,
TRPV1, AGTRAP, RARA, UBQLN4, GHR, P2RX4, USP9X, BCHE, ATG7, DAO, P4HB, ATF5, IL3, AADAT, PSMG4, DYNLL1, NOS1, PRDX1, SMAD4, DHFR, EDNRA, ABTB1, HIPK2, HIF1AN, FOXP2,
NLK, GDNF, SLC1A2, B2M, AKT2, MPO, ID1, BNIP3, PIPSL, RIGI, GLB1, FLI1, KLF5, MECOM, BRCA2, MAP1LC3B, SUMO1, APH1A, KAT5, CTLA4, CAV1, FADD, CLOCK, NCOA1, IRF7,
EGLN3, SOST, OS9, C5AR1, PARK7, FGFR2, IRAK1, PTK7, SELE, KLF10, UCHL1, WWTR1, NHLRC1, ARID5B, TIMP1, ANXA1, SPHK1, CDKN1C, GAPDH, NQO1, RNF41, MTTP, DNTT, APOA5, MAP2K1,
TP53INP1, HYKK, SMAD7, EIF3F, NFAT5, CCN2, ANGPT2, CUL7, GATA3, RBMS1, DNAJA1, PER2, TRIM63, CRHBP, UBE2B, HOMER1, CD44, DNMT3B, TERT, PELP1, FBP1, SREBF1, UBASH3B, RYR1, ISG20,
HLA-DMA, CRYZ, MACROH2A1, KCNIP3, GCH1, SCD, HLA-E, GADD45A, NRG1, CXCR4, PLAU, DLG1, TRAF1, CYLD, AKR1B1, HSPB8, GPER1, LGALS4, CCL3, AICDA, HSPA1A, PSENEN, CETP, PMEL, PDIA3,
CDC42, MIR96, PLN, TCERG1L, TLR9, CYP1B1, CAPN3, GLP1R, CIB1, ENO1, P2RX7, ATIC, ADRA1A, ANAPC5, FKBP5, SH2D3A, PAEP, DPYD, GRK2, MMP1, USP11, SHBG, CD79A, ATF2, PTPN12,
H2AJ, CASP7, H2AC14, H2AC7, EPM2A, H2AC17, H2AC12, DLK2, H2AC11, RACK1, TGFB3, OCIAD2, F3, MACROH2A2, NFKBIE, H2AC8, H2AC4, H2AZ2, SNORA29, RGS4, ATXN7, CD69, UBA2, GATA2, GCLC,
H2AB1, CD38, GRIA1, XAF1, THUMPD1, TXNL1, BARD1, WIF1, SCN8A, ADK, MECP2, CCR5, OPRM1, SCN3A, H2AB2, KCNA5, USP28, TYRO3, GUCY2D, HMOX2, AKR1C3, GRIN2A, S1PR3, ERLEC1, NPPC,
DNAJB8, TYK2, CHFR, JUND, HSPA5, USP15, USP19, TDP2, APC, TBX21, RING1, DDB2, UGT1A8, MRAP, CXCL10, PRLR, SCARB2, SLC35A2, UBE2J2, BMP4, FBXO25, MAPK1, PLAT, FOXM1, FGFR1,
PTPRD, SFRP4, LGALS12, ADCYAP1, SHH, ACP4, DDIT4, PSMD5, GHSR, HM13, ESAM, BMP7, ACKR5, TBCE, KCNN3, CLU, PMAIP1, FKBPL, HRG, FLT1, UGT1A1, STAR, HDAC3, HAMP, ARNT,
PSMG3, FASN, KAT2B, AIFM1, ABCG1, SPHK2, CYP27B1, ITGAM, TNFSF11, MAPK6, NEDD9, STAT4, MESP2, UBE2L6, ADO, UBL3, PTMS, CD36, PTCH1, IRF6, APAF1, WT1, SRR, PDC, DLL1,
THBD, SGK1, TRIM31, PDE4A, H2AC20, H2AC18, H2AC19, DUSP1, NUMB, RGL2, HMGCR, RLIM, ERAP2, MIR221, NTAN1, ATG12, CD19, TACR1, NGLY1, SPP1, CYP2C9, MAN1B1, IL18, RFX5, S1PR5,
LCN2, ACTG1, CCND2, PJA1, COPS8, LPA, RET, RSPO1, PRKAR1A, MARCHF6, DUSP12, BCL3, TPI1, TRIM25, HLA-G, MAF, DNAJB6, TSPO, ZFAND2B, HMGB1, GALR2, CHKA, FBXO7, IL1RN, DAP,
PON1, HDAC2, CD1D, UBR4, PPP1CA, GRIA2, BACE1, BAMBI, GPRC6A, FEV, GSTP1, SREBF2, PREP, HCN2, PLEK, GLI3, TNFSF15, VNN2, AUP1, CDT1, FKBP1A, PIN1, CHAT, RNF7, TNFRSF17,
IL7R, RNF5, NCAM1, UGT1A10, KRT8, MET, DRD5, SERPINC1, G6PD, STAT5B, LSP1, DNAAF10, CIITA, DCAF1, URM1, MCL1, GRB14, NCOR1, MYB, EVPL, NOD1, THBS1, TUBA1A, LATS2, LCK,
BBC3, HSPA1B, KCNMA1, TLR7, CCL4, FTH1, PYGM, ELAVL1, EDN3, ACTB, TOP2B, SP4, GSPT1, UIMC1, KCNQ1, ASB2, RNF11, IGLJ3, INSIG2, ARL6IP5, TCF3, ITPR1, NLE1, MAP4, LALBA,
MOG, NGFR, PPP2CA, UBLCP1, RHOBTB3, FGF8, TF, LRP6, CAND1, BCR, SEMG1, HSPB1, TPH1, JAK3, MAFB, STAP2, SFN, PPIA, BBOX1, RNF139, CASP6, LGALS3, SLC5A5, LRRK2, SLC13A4,
PIAS4, RPAP3, ABCC2, EEF2, SELP, KCNE1, TSC2, BSG, BIRC6, CORT, GZMM, PUS10, TNFAIP3, RNF125, PRKD1, AXIN2, CDC27, GALR3, PLA2G1B, UBE2D3, CCKBR, KSR1, TIMP2, GRP, DNAJB4,
PYGB, HTRA2, MT1H, PYGL, PRAME, ADAM17, EIF4G1, HDC, PPP4C, NR2C2, FTL, GRB2, NUCB2, SKI, ITPR3, ADORA2A, STS, UGT1A5, SMN1, CHRNA3, IRF5, CD70, TEAD1, RHO, HSP90AB1,
MAP2K4, CTNNB1, GALR1, CCKAR, CNOT2, CAPNS1, PPP1CB, OAZ2, SOX4, SENP1, DCT, PLIN2, WNT7A, STAT6, LNX1, CYP2J2, ZBTB10, SCN10A, PACRG, SLTM, COMMD1, LYN, RNF149, S100A7A, TTC5,
ZBTB22, GK2, PPP6C, PPP3CC, UBE2V2, CFL1, HEATR6, CHRNA5, MAPK8IP1, CYP7A1, HNF1A, SP100, MMP3, UBE2M, STK11, YY1, DCN, SH3BGRL, MAVS, RNF8, EPHA2, KLRK1, CSN2, PAIP2, GREB1,
HTR1B, PFKFB3, INPP4B, WNK4, PRLH, PDGFRB, GAST, PPM1D, HNRNPA1, LRP5, UGT1A3, SMN2, MBP, CXCL1, TRIB3, SNIP1, DYRK1B, CRHR1, PKM, SPARC, PPP5C, CD209, IL16, RXRA, MRE11,
CHRD, ABL1, LPL, STK17A, PPP1R12A, UBA3, IRF9, BMI1, ID2, GHRH, KCNQ2, TAGLN, TGM2, RAD51, BANF1, CD83, RGS2, SPATA6, CCNQ, USP34, URB1, FOXD4L6, FOXD4L1, USP40, PSEN2,
ALK, CCL20, SAT2, MYOG, UBE2F, FUS, SERPINB2, RFPL1, KPLCE, DERL3, RAVER2, CXCL2, GATA6, PTGDS, FURIN, PIAS3, CSTB, P2RX2, FXYD1, NME2, MX1, SLK, YWHAH, PPEF1, EDEM1,
PPP3CB, HERC5, TXNIP, PPY, UGT1A4, MAP2, ECI1, GOT2, PSMF1, FER, HBZ, KCNIP1, PIAS1, TRADD, FAF2, KRT18, POLH, RNF2, TRIM8, ANXA2, CSNK2A1, MYOCD, PPP3CA, NCOA2, CHRNB4,
AATF, HCRT, EPO, GMNN, PYY, PFKM, PGF, PPP2R3A, ZFAND1, UGT1A9, GLO1, OSTC, KCTD10, ZNF593, ATP5MF, CA9, LCE1E, FGD1, CDK7, IL21, EIF2AK4, DPP10, MYCBP, CBS, FOLH1,
TRAC, VNN1, MAPK11, NPR3, PABPN1, B3GAT2, FBXO15, CYP2B6, TDO2, HBA2, SLC2A1, TRIP12, FGFBP1, PIK3CA, PLIN1, STIM1, MTNAP1, KDR, OXTR, NFE2L3, DAOA, BUB1B, MAOB, FSHR, VIPR2,
TNK1, C5AR2, SERPINB1, TGFBR2, TYRP1, PTGIS, EIF2AK1, DUSP5, DRD4, PTGES, GNPDA2, HEY1, SIRT6, CIRBP, MIR21, TRIM13, HTR1D, PRKDC, UBXN4, VWCE, ERCC1, AURKB, SCNN1G, NOTCH4, TNK2,
CELF1, ARRB1, VSTM2L, RPS6, TRIM17, UFD1, FAM120C, PDGFB, GGH, RTN3, N4BP1, LIMCH1, NXNL2, MMP14, EZH2, PALD1, TAS2R9, SAMD14, CCDC47, GLUL, KLHL7, ARHGDIB, RIPK4, IL7, WNT1,
LNX2, ANAPC11, AGTR1, MC4R, PPP2CB, SRF, PI3, EEA1, SOCS6, DEPTOR, RUNX1, CYP24A1, RPTOR, KHDRBS1, CDK11A, PDPK1, STAT5A, TJP1, CDH2, PNOC, FKBP4, EDEM2, SPRY4, UGT1A7, FOXO6,
CABIN1, TSHR, DRG2, USP36, CCNG1, DRAM1, PDCL, PHF1, NCS1, GSR, FBXW8, GLI2, KIF5B, SAMHD1, PKLR, VWC2, RLN3, FOXD4, CSN3, FOSB, CCN1, HGF, INSL4, ALOX5, UBA6,
EDF1, SIM2, CRYGD, PTGIR, TXNDC9, PTGS1, TPT1, GAD2, WWP2, NRIP1, NR4A1, MYLK, THPO, IL15, RBM14, SCN5A, PMP22, RGS6, ZKSCAN7, BMP6, EP300, TLR5, ZBED3, TRPV6, DDRGK1,
CIMIP1, HLA-DOB, GET4, SOX9, NOTCH3, EGLN2, RBM10, HRH2, FOSL1, PSMD8, SMARCA4, C19orf48P, PRF1, RGS7BP, CTBP1, PPM1A, CDC25B, NWD1, SERTAD2, ALAD, TRIM21, RNF19A, HMX1, SDC1, NFATC2,
PDCD1LG2, HBA1, USP4, BTG2, SMARCE1, CDO1, RPS6KA1, WNT11, F2R, CDK9, TRAF2, GNPDA1, EBF1, AGRP, HSPA2, BCL6, ANKRD1, ERBB4, DVL1, MMP8, SH3BGRL3, IFNGR1, PROS1, FAM91A1, CCNA2,
MS4A3, IGFBP5, FOSL2, HSPB7, TANK, ENTPD2, NF2, UBN1, KCNJ11, BEX1, IGFBP2, CLDN4, REST, DMD, CCNE1, EIF3H, HMGA1, PTN, USP8, AGER, CEBPB, MYCN, BEX2, HTR2B, AIF1,
YBX1, NFKB2, BMF, EPOR, PPP1CC, HERPUD1, GPR55, C1QL4, NENF, ILK, IL13, HNRNPK, GADD45B, IGFBP4, PPM1E, CD68, METAP2, VCX, VCX2, VCX3B, DROSHA, KCNC1, DLGAP5, AOC3, MLANA,
PNP, TRAF3IP3, ATP13A2, ULBP1, IKZF2, BLVRA, CDC23, FEM1B, DIO2, TAF1L, LGALS9, IGF2, PTGER4, LTA, GPSM1, E2F2, UBXN7, GRB10, ZFAND5, NKX6-2, HLA-DOA, SMARCA2, SRD5A2, HNRNPC, LTBP1,
ATP12A, SEM1, C1GALT1C1, ATP4A, HFE, LGR5, NT5E, STC1, NRDC, RBP4, RNF25, APBB1, INPP5F, VENTX, PPP1R15A, FOXO4, GSN, IFI35, SMAD5, PCSK9, POLI, VCX3A, WARS1, CAMK2G, ETS1,
TRPM4, TACR2, MIR223, RGPD1, RRM1, SERPINE2, BST2, FHL2, BABAM2, DDC, TRAF7, N4BP3, ANGPT1, MAP3K20, TFRC, SUSD6, CYP2S1, DEXI, GRAP2, NFKB1, CALB1, SFTPC, JUNB, KBTBD7, SLC31A1,
DZIP3, TBX22, IL1R1, DLK1, IFNA2, OSM, NBR1, F2, CAMP, FAAH, LIN28B, RCAN1, SAT1, PLAC1, MID1, GCM1, ADAM2, GMPR, ERVFRD-1, ARHGEF16, PEG10, ERV3-1, ESRRA, ASCL2, KPNA3,
ESX1, KPNA1, TXNL4B, CCDC62, CCL19, LYVE1, HAND2, HCK, EDNRB, TAP2, FSCN2, MSH5, ARPP21, KPNB1, UBL4A, MNS1, ABCB8, ABCB10, MSH4, ABCB9, KPNA2, MAFG, UGGT1, SGTA, SLC25A19,
RPN1, TOP3A, NPTN, TERF1, UCP2, PGK1, HSD3B1, KDELR1, MSH2, TRIM37, CP

Gene list: proteasome complex
A large multisubunit complex which catalyzes protein degradation, found in eukaryotes, archaea and some bacteria. In eukaryotes, this complex consists of the barrel shaped proteasome core complex and one or two associated proteins or complexes that act in regulating entry into or exit from the core. (Gene Ontology, GO_0000502)
